GO term: cytoskeletal protein binding
Species: Schizosaccharomyces pombe
Database: Gene Ontology annotations
Description: Binding to a protein component of a cytoskeleton (actin, microtubule, or intermediate filament cytoskeleton).
Identifier: GO:0008092
Parent terms: is a protein binding
Child terms with annotated genes: actin binding (39); cytoskeletal regulatory protein binding (1); tubulin binding (41); myosin binding (4)
Aspect: molecular function
Evidence codes: IEA electronic annotation

Genes annotated directly (1):
- shd1 (Sla1 family protein Shd1): enables, IEA

Further genes annotated to more specific terms (84):
abp1 acp1 acp2 adf1 ain1 aip1 alp1 alp11 alp14 alp16 alp21 alp31 alp4 alp6 alp7 arc1 arc2 arc3 arc4 arc5 arp2 arp3 ase1 bbc1 bud6
cap1 cdc12 cdc3 cdc31 cdc8 crn1 cut7 dad1 dad3 dis1 dnm1 end4 fim1 for3 fus1 gfh1 gmf1 klp2 klp3 klp5 klp6 klp8 klp9 lsb4 mal3
mcp1 mmb1 mod21 msp1 mug14 myo1 myo2 myp2 naa25 ndc80 npg1 nsk1 nuf2 pan1 peg1 pkl1 ppc89 rid1 rlc1 rng2 rng3 spc24 spc25 spc7 SPOM_SPBC1289.14
sro7 ssm4 tea2 tip1 twf1 vps1 vps16 vrp1 wsp1
